galactose degradation I (Leloir pathway)
Mus musculus, MouseCyc, ConsensusPathDB

Genes (5):
Gale, Galk1, Galk2, Galm, Galt
